RAG1 (recombination activating 1)
Homo sapiens, ChEA3, Enrichr query co-occurrence library

Content: the 300 genes that most often appear with the factor in gene lists submitted for enrichment analysis

Co-occurring genes (298):
RAG2, CXCL10, PLPPR3, EGR1, NCOA3, AKAP12, AURKB, PTP4A3, TINAGL1, CDKN1A, SELL, CPA4, TRAF3, CACNA1A, BHLHE40, IL7R, SERPINB8, TXNIP, LRIG1, CD44, CXXC1, DLEC1, CHD6, CXCR4, IL1B,
HDAC9, LEF1, MKI67, RGS18, MYB, ITGA6, HECA, PXDN, CCND2, ARPP21, MME, FOS, FOXO1, IL6ST, ABCA1, VAV3, CADPS2, TNFAIP3, PTPRC, TTN, CAMK4, CCR7, VCAN, EGR2, IRF8,
ANK1, CHEK2, CD79A, BLNK, BTG2, IKZF2, RUNX1, TGFBR2, TOP2A, EBF1, IRF4, IFIT2, KIT, DUSP6, SATB1, EFNA2, HOOK2, PTGS2, GATA3, HHAT, TGFB2, IQGAP2, ATF3, SAMD9L, BCL11B,
MEF2C, SOX4, VCAM1, THBS1, IGF1, AHNAK, IGF1R, CFH, FGFR1, NT5E, IL2RB, TNFSF10, ICAM1, RIPOR2, STAT4, NRP1, DNTT, PRKCB, COL5A1, CD2, BACH2, JUN, CELSR1, ABCB1, FASN,
KLF12, FN1, ASPM, MMP9, BCL6, LONP1, TNF, CENPF, NPPC, ITGB2, IRF1, SERPINE1, IL2RA, NR4A2, ITPR1, CA2, RASGRP1, PRKCSH, IRS2, BIRC5, C3, LGALS3, IL1RAP, CD9, TGFBI,
PHLDB2, DPP4, CDK6, DMD, TNS1, NOTCH1, S100A4, PCDHB16, BCL11A, CD79B, CR2, FLNB, MYO5C, CCL2, CD40, FYN, DDIT4, CD83, SCN9A, TNFSF4, VIM, PRNP, MCTP2, BIRC3, FKBP5,
CBFA2T3, MELTF, CD22, COL1A1, TCF7L2, CD36, SORL1, SYNE1, S100A9, TENT5C, MYLK, ITGA4, S1PR1, GRAMD1B, SPTA1, KLF2, SGK1, PTGER4, ABAT, LPP, SEMA6A, KIF11, PTPN22, NR3C2, HMOX1,
POU2AF1, LGALS12, LGALS1, DUSP12, IFIT3, PIGU, PSMA7, FLT3, CD69, ADRB2, COLEC11, BDNF, LTF, PTPRK, CD38, SOAT2, CENPE, LCK, ZFHX3, DPYSL2, LTB, GFI1, PPP1R16B, CSF1, ID3,
POLR1G, INSR, ETS1, SOCS2, MYH10, ZBTB20, SOCS3, BCL2, BUB1, S100A8, PDE4B, GPAT3, ITGAL, TIMP3, TNC, ITGB3, PIK3CG, PSMB9, ANXA1, CD274, ARL4C, DDR2, ATP2B4, HOOK1, PTPRD,
FZD9, ARID5B, EGFR, KIF26B, CXCL12, EPSTI1, NFKBIZ, CYP21A2, CORO2A, RSAD2, TRIB2, PAX5, LEPR, IL16, TLR3, IFIT1, ADA, DST, CACNA1E, MRTFA, MAFB, VSIG2, ARHGAP24, IL6, IL15,
ESR1, PRDM1, LGALS3BP, GFRA1, CTSS, ARHGAP29, PAPPA, CHD7, INPP4B, ZBTB16, HFE, FYB1, CNTN1, FBN2, FANCA, SYK, LRP1B, NFIA, CREB5, CCR6, PRKCQ, RELN, COL1A2, ROBO2, PDGFRA,
CPAMD8, TENM1, TTK, CHST3, IGF2BP2, CD74, JUNB, MAPK10, ITPR2, TENM4, ADAMTS1, PDPK1, GSN, AFF3, ABCG2, ANXA2, CASP1, FGD6, PLAU, MYC, SEPSECS, STAT1, BMF
